Disease: otosclerosis
Species: Homo sapiens
Database: Rat Genome Database disease ontology annotations
Description: An otitis interna characterized by isolated endochondral bone sclerosis of the labyrinthine capsule.
Identifier: DOID:12185
Synonyms: otoscleroses; otospongioses; otospongiosis; OTS
Parent terms: is a autosomal dominant disease; is a inner ear disease
Child terms with annotated genes: otosclerosis 4 (1); otosclerosis 11 (1)
Evidence codes: IAGP association of genotype and phenotype

Genes annotated directly (6):
- AGT (angiotensinogen): IAGP PMID:18491423
- BMP2 (bone morphogenetic protein 2): susceptibility, IAGP PMID:18021008
- BMP4 (bone morphogenetic protein 4): IAGP PMID:24492129 | susceptibility, IAGP PMID:18021008
- COL1A1 (collagen type I alpha 1 chain): susceptibility, IAGP PMID:17489845
- HLA-B (major histocompatibility complex, class I, B): susceptibility, IAGP PMID:22471616
- VDR (vitamin D receptor): IAGP PMID:23639864

Shown not to apply (2):
- VDR : no association, IAGP PMID:23639864
- AGT : no association, IAGP PMID:19503013

Further genes annotated to more specific terms (2):
- FOXL1 (forkhead box L1)
- PKD1L2 (polycystin 1 like 2 (gene/pseudogene))
